Organism: Mus musculus
Source: Gene Ontology annotations
Aspect: biological process
Evidence codes: IGI genetic interaction

Genes annotated directly (2):
- Zic2 (zinc finger protein of the cerebellum 2): involved in, IGI with Zic3 PMID:17490632
- Zic3 (zinc finger protein of the cerebellum 3): involved in, IGI with Zic2 PMID:17490632

Further genes annotated to more specific terms (3):
- Egr2 (early growth response 2)
- Hoxa2 (homeobox A2)
- Mafb (MAF bZIP transcription factor B)

GO term: central nervous system segmentation
Division of the central nervous system into a series of semi-repetitive parts or segments.
Identifier: GO:0035283
Parent terms: is a segmentation; part of central nervous system development
Child terms with annotated genes: brain segmentation (3)
